Organism: Homo sapiens
Source: Gene Ontology annotations
Aspect: biological process
Evidence codes: IC inferred by curator; IMP mutant phenotype

Genes annotated directly (2):
- ATR (ATR checkpoint kinase): involved in, IC (has input ComplexPortal:CPX-17) PMID:26586433
- ATM (ATM serine/threonine kinase): involved in, IMP (has input ComplexPortal:CPX-17) PMID:26586433

GO term: establishment of protein-containing complex localization to telomere
The directed movement of a protein-containing macromolecular complex to a specific location in the telomeric region of a chromosome.
Identifier: GO:0097695
Synonyms: establishment of macromolecular complex localisation to telomere
Parent terms: is a establishment of localization; part of macromolecule localization
